Organism: Danio rerio
Source: ZFIN single-gene phenotypes, by affected structure or process
Aspect: biological process

Genes whose perturbation gives this phenotype (2):
- aurka (aurora kinase A): (increased duration) snu1Tg + MO1-aurka ZDB-PUB-130204-4
- plk1 (polo-like kinase 1 (Drosophila)): (arrested) WT + MO2-plk1 ZDB-PUB-100621-32

Phenotype: mitotic prometaphase
The cell cycle phase in higher eukaryotes which follows mitotic prophase and during which the nuclear envelope is disrupted and breaks into membrane vesicles, and the spindle microtubules enter the nuclear region. Kinetochores mature on each centromere and attach to some of the spindle microtubules. Kinetochore microtubules begin the process of aligning chromosomes in one plane halfway between the poles.
Identifier: GO:0000236
Parent terms: is a mitotic M phase
